Abnormality of chromosome segregation
Homo sapiens, Human Phenotype Ontology gene annotations

An abnormality of chromosome segregation.

Identifier: HP:0002916
Parent terms: is a Abnormal cellular physiology
Child terms with annotated genes: Endopolyploidy on chromosome studies of bone marrow (2); Premature chromatid separation (4)

Genes with this phenotype in their diseases (8):
- LBR (lamin B receptor): Pelger-Huet anomaly (OMIM:169400, very frequent)
- NKX2-5 (NK2 homeobox 5): Hypoplastic left heart syndrome (ORPHA:2248, occasional)
- GJA1 (gap junction protein alpha 1): Hypoplastic left heart syndrome (ORPHA:2248, occasional)
- PMFBP1 (polyamine modulated factor 1 binding protein 1): Male infertility due to acephalic spermatozoa (ORPHA:529970)
- MECP2 (methyl-CpG binding protein 2): Proximal Xq28 duplication syndrome (ORPHA:1762, very frequent)
- SHH (sonic hedgehog signaling molecule): solitary median maxillary central incisor syndrome (OMIM:147250, 2/14)
- SUN5 (Sad1 and UNC84 domain containing 5): Male infertility due to acephalic spermatozoa (ORPHA:529970)
- RAI1 (retinoic acid induced 1): 17p11.2 microduplication syndrome (ORPHA:1713, very frequent)

Further genes annotated to more specific terms (6):
- ESCO2 (establishment of sister chromatid cohesion N-acetyltransferase 2)
- CDAN1 (codanin 1)
- SEC23B (SEC23 homolog B, COPII component)
- TRIP13 (thyroid hormone receptor interactor 13)
- BUB1B (BUB1 mitotic checkpoint serine/threonine kinase B)
- TSC1 (TSC complex subunit 1)
